Organism: Homo sapiens
Source: ChEA3 tissue library, skin
Content: genes co-expressed with the factor in samples of this tissue

Co-expressed genes (300):
ZNF850, ZNF90, ZNF724, ATCAY, NANOG, DRAXIN, CHST6, ZNF738, ZNF253, WNK3, HELLS, ZGRF1, ZNF8, ZNF101, JAKMIP2, PCYT1B, RIMKLA, TEX15, ZNF813, ACBD7, ZNF681, ZNF525, ZNF788P, ZBTB8B, ZNF519,
NR5A2, ZNF431, GPR63, ZNF626, ZNF483, ZNF486, GTF2H2, FUT9, SCAI, PCDH11X, N4BP2, ZNF766, TPTEP1, PIF1, CECR2, GNG4, ZNF121, ZNF765, LINC02210, ZNF730, CA5A, G2E3, RIMS2, FAM221A, CFAP92,
ZNF620, JADE1, RORB, TMEM170A, MRE11, CHRNA7, ZNF826P, PIPOX, MED12L, VASH2, DCP2, MATR3, XRCC2, SALL4, UGT8, ZNF93, ACVR2B, CACNG8, RP5-1155K23.4, TCERG1, ZNF678, ZNF713, FAM124A, KNOP1, B3GAT1,
RP11-307A17.2, ZFP14, ZNF891, SAG, ZNF829, CTD-2554C21.2, ZNF43, USHBP1, ZNF675, RNF125, ABI2, FRRS1L, FBXO22, KIR3DX1, SLC60A2, MCF2L2, SPIB, PTBP2, ADCY2, ZNF793, MAPKAPK5, ESCO1, CNTNAP2, EYS, L2HGDH,
ZNF587, SLC35E3, ZNF382, ZNF556, ADGRV1, ABHD18, JARID2, PCDHA4, E2F5, STRBP, C5AR2, PIWIL2, PTCHD1, ZSCAN2, ZNF660, ZNF674, RBM26, GALR1, MRPL42, ZNF774, PRDM14, TET1, FCAR, RNFT2, CTCFL,
ADAMTS16, CALN1, IGF2BP1, GLB1L3, DGKB, HDIP1, SSTR2, TRIM71, AKAP5, ZNF708, ZNF154, CHEK2, LRIG2, ZNF107, PTGR2, ADGRG2, ZNF554, MIS18BP1, TUNAR, NCMAP, SPATA6L, RIT2, PDE4C, ACTR3B, MTARC1,
CEP43, PLEKHD1, AP4S1, ZNF506, SP4, CTC-281F24.3, LIN28A, GABRB3, ATP6V0A2, RP5-1000K24.2, BRCA2, PSIP1, G3BP1, MGAT4C, LIN28B, ZNF844, AP3B2, NLRP12, PGM2L1, TOGARAM2, ZNF430, B3GALT1, WDR17, AC124312.1, FAM161A,
ZNF665, ZNF876P, RP11-169L17.3, PTGES3L, FAM227A, TMC2, HAMP, HELB, ZNF383, ZBTB3, NIBAN3, AFG2A, CCDC150, MORN3, ZNF726, MMS22L, ADD2, QTRT2, ZNF141, RP11-111M22.2, DHODH, ZBTB25, SLC24A2, ZBTB8A, RPS6KA5,
ZNF814, ABHD1, LCTL, NPFFR1, SLC1A6, DCAF16, GEMIN6, PPP5D1P, ZFP42, RP11-44F14.1, RP11-586D19.1, ZBTB35, METTL2B, OPRD1, RP11-313J2.1, ZNF92, ARID3B, IGSF6, USP8, CEP76, TMEM120B, DNMT3B, MDN1, LDHAL6CP, KIAA0586,
ZNF551, KLB, FBXO24, TTF2, DTWD2, LINC02898, ZNF397, LYRM7, MOBP, TERF1, ORC2, PUS7L, TRIM24, SFXN2, ZNF100, HCAR1, TFDP2, ANKRD18CP, NR6A1, SMYD4, THUMPD1, CHD7, UNC13C, AS3MT, L1TD1,
ACOXL, VENTX, POLR1G, CD200, MEFV, ADAMTS20, RP11-746P2.6, CDKL5, SPMIP5, TCF23, MRPS17P1, PCDHA9, RP11-153M7.3, CDC20B, TRIM73, KIF20B, CCDC198, ODF2L, SCIMP, ABRAXAS1, BNIP3P9, BCL2L15, HTRA4, MTF2, EFCAB3,
KIF6, SPC25, JMJD1C, CHAF1B, USP44, BEND4, TSSC2, LRRC57, RPAIN, FFAR4, ASB3, OR51E2, ZNF169, SLC4A8, ESCO2, ZNF462, PLPP2, HAUS3, ZCCHC8, GLIPR1L2, TMEM213, ATF7IP, DDX25, RP3-449O17.1, MSH5

Transcription factor: ZNF714 (zinc finger protein 714)
